Disease: polyendocrine-polyneuropathy syndrome
Species: Homo sapiens
Database: GenCC gene-disease validity submissions
Identifier: MONDO:0014497

Genes (1):
- DMXL2 (Dmx like 2): limited (autosomal recessive, Ambry Genetics); limited (unknown, Labcorp Genetics (formerly Invitae)) PMID:25248098 PMID:51773461; supportive (autosomal recessive, Orphanet) PMID:25248098
